regulation of cell development (GO:0060284)
Mus musculus, miEAA, GO Annotations indirect mature

microRNAs (3):
mmu-miR-183-5p, mmu-miR-19a-3p, mmu-miR-30e-5p
